# BMY-20844

Organism: Homo sapiens
Source: Probes & Drugs

Targets (4):
- P2RY12 (purinergic receptor P2Y12): biochemical pActivity 7.06
- PDE2A (phosphodiesterase 2A): biochemical pActivity 4.7
- PDE3A (phosphodiesterase 3A): biochemical pActivity 8.0
- PDE3B (phosphodiesterase 3B): biochemical pActivity 8.0
